catalytic step 2 spliceosome
Candida albicans SC5314, Gene Ontology annotations

A spliceosomal complex that contains three snRNPs, including U5, bound to a splicing intermediate in which the first catalytic cleavage of the 5' splice site has occurred. The precise subunit composition differs significantly from that of the catalytic step 1, or activated, spliceosome, and includes many proteins in addition to those found in the associated snRNPs.

Identifier: GO:0071013
Parent terms: is a spliceosomal complex; is a catalytic complex
Child terms with annotated genes: U2-type catalytic step 2 spliceosome (5)
Aspect: cellular component
Evidence codes: IBA biological aspect of ancestor; IEA electronic annotation

Genes annotated directly (1):
- CAALFM_C112750CA (uncharacterized protein): part of, IEA; IBA

Genes annotated directly: part of, IBA (26):
- CAALFM_C104120CA (U2 snRNP complex subunit)
- CAALFM_C108890CA (U2 snRNP complex subunit)
- CAALFM_C111300CA (mRNA splicing protein)
- CAALFM_C112630CA (U2-type spliceosomal complex subunit)
- CAALFM_C112670CA (U4/U6-U5 snRNP complex subunit)
- CAALFM_C206790WA (U2 snRNP complex subunit)
- CAALFM_C300500CA (mRNA splicing protein)
- CAALFM_C304230WA (DEAH-box RNA-dependent ATPase)
- CAALFM_C401280CA (uncharacterized protein)
- CAALFM_C403150WA (mRNA-binding U2 snRNP complex subunit)
- CAALFM_C503110CA (mRNA splicing protein)
- CAALFM_CR10060WA (U2 snRNP complex subunit)
- CWC22 (U2-type spliceosomal complex subunit)
- FAL1 (ATP-dependent RNA helicase)
- ISY1 (Isy1p)
- LSM7
- PRP11
- PRP22 (DEAH-box ATP-dependent RNA helicase)
- PRP8 (U4/U6-U5 snRNP complex subunit)
- SMB1
- SMD1
- SMD2 (mRNA splicing protein)
- SMD3 (mRNA splicing protein)
- SMX2
- SMX4 (U4/U6-U5 snRNP complex subunit)
- SNP3 (Sm-like protein)

Further genes annotated to more specific terms (5):
- CAALFM_C210810WA (uncharacterized protein)
- CAALFM_C303330CA (uncharacterized protein)
- CAALFM_C111280WA (uncharacterized protein)
- SNU114 (U5 snRNP GTPase)
- SYF1
